# CAL-39

Organism: Homo sapiens
Source: Harmonizome dataset Sanger Dependency Map Cancer Cell Line Proteomics
Set type: cell line
Association: gene-cell line associations by differential expression of genes across cell lines
Measurement: protein expression by mass spectrometry

cell line derived from Other Solid Cancers Tumour (Cell Model Passports, SIDM00935)

Higher abundance (98):
IRS4, GPC1, HNRNPL, HMCES, ADAM17, ANKHD1, SCPEP1, ADAM10, ASPH, G6PD, MYT1L, SMG6, PRPF38B, POLR3A, ALPP, MANBAL, TNFAIP2, KRT13, PAG1, CTDSPL2, DYNLL1, ABCC1, TJP1, UBAC2, FKBP2,
TSC22D3, ZFPL1, ORC1, PIGK, IGFBP3, KRT78, UBE4A, SUN5, TMLHE, PCBP3, SCCPDH, DERL1, DHRS1, UFSP2, YRDC, RPP38, CDNF, RBM4, GOLGA2, ACSL3, TMTC3, CDK9, POLRMT, RAB1B, ASB7,
SPCS2, SPTLC1, JAM3, ITCH, ZNF148, MYO1B, RAB14, PTBP1, LRWD1, CES1, AMFR, KCTD1, TXLNG, PTPN6, LEMD3, GLA, PPP4R2, TACSTD2, NUMA1, SMIM20, SLC6A16, TMEM41B, HOXD3, NUP85, BICD2,
SLC16A7, ESRRA, HNRNPA3, UNC93B1, AFG2B, GVINP1, AMOT, INTS7, TMEM165, MTRF1, PSCA, RAP2B, RAB35, DHX8, CWF19L2, SF3A2, RCC1, TRAM1, TBCE, MRPS10, VAMP5, C3, MMGT1

Lower abundance (97):
SUOX DNM2 XTBD1 LRCH4 PSMD3 CHD2 HAX1 NUDT16 NDE1 PLAA COA7 SEC23B KIAA0319L BAG4 DLGAP5 SLC67A1 SLC16A3 GPX1 COPE PATL1 PSMD8 TTC4 TIMM8B TRMT1L TXNL1
SAP30BP PELO LUC7L3 GINS4 CCDC127 VPS25 UBXN1 VKORC1L1 CCDC126 MLXIPL HERC1 MED19 PRADC1 GART PSMD12 FKBP14 PFDN6 NDUFC2 SNX6 COG3 CCDC73 PCBD1 MMP27 DDX46 DHX38
UNC45A EXOC6B RPP25L HSPBP1 CYCS DIMT1 RHOXF1 PSMG1 LINC00919 GOLGA3 CNOT1 POU2F1 ARHGAP17 NARS2 POLD2 PPP2R2A SH3GLB1 THNSL1 NBAS PTGR2 GPX4 MRI1 NACA2 PEX3 TXNDC17
DNM1L DNAJC7 GTF2B DBI PSMD2 UBA1 ALG13 FXN CD2BP2 VPS26A SBDS IFI35 OXSM HSDL1 PPIL4 RBM12 WRAP73 NAA10 ERI1 PRKAA1 WIPF2 DHX37

Link: https://cellmodelpassports.sanger.ac.uk/passports/SIDM00935
